Relations of Homo sapiens BTNL9 in curated interaction databases, through Pathway Commons

BTNL9 interacts with ACVR1B (BioGRID) [PMID 33961781]; ADAM33 (BioGRID) [PMID 32296183]; ADIPOQ (IntAct/BioGRID) [PMID 32296183]; AGBL5 (BioGRID) [PMID 33961781]; ARMC9 (BioGRID) [PMID 33961781]; ATP1A3 (BioGRID) [PMID 33961781]; ATP2A3 (BioGRID) [PMID 33961781]; ATP2B2 (BioGRID) [PMID 33961781]; ATP2C1 (BioGRID) [PMID 33961781]; ATXN10 (BioGRID) [PMID 33961781]; BTAF1 (BioGRID) [PMID 33961781]; BTN3A2 (BioGRID) [PMID 33961781]; BZW2 (BioGRID) [PMID 33961781]; CAMK1 (BioGRID) [PMID 33961781]; CAND2 (BioGRID) [PMID 33961781]; CCNL1 (BioGRID) [PMID 33961781]; CCNL2 (BioGRID) [PMID 33961781]; CDK11A (BioGRID) [PMID 33961781]; CDK11B (BioGRID) [PMID 33961781]; CIP2A (BioGRID) [PMID 33961781]; CRACR2A (BioGRID) [PMID 33961781]; CSNK1G1 (BioGRID) [PMID 33961781]; CSNK1G2 (BioGRID) [PMID 33961781]; CSNK1G3 (BioGRID) [PMID 33961781]; CWC22 (BioGRID) [PMID 33961781].
BTNL9 interacts with CXCL9 (IntAct/BioGRID) [PMID 32296183]; CYB5B (IntAct/BioGRID) [PMID 32296183]; DIAPH3 (BioGRID) [PMID 33961781]; DNAJC16 (BioGRID) [PMID 33961781]; DNM3 (BioGRID) [PMID 33961781]; DOLK (BioGRID) [PMID 33961781]; DYM (BioGRID) [PMID 33961781]; EDDM3A (IntAct/BioGRID) [PMID 32296183]; EIF2B1 (BioGRID) [PMID 33961781]; EIF2B2 (BioGRID) [PMID 33961781]; EIF2B3 (BioGRID) [PMID 33961781]; EIF2B4 (BioGRID) [PMID 33961781]; EIF2B5 (BioGRID) [PMID 33961781]; EIF4G3 (BioGRID) [PMID 33961781]; EPG5 (BioGRID) [PMID 33961781]; EXOC6 (BioGRID) [PMID 33961781]; EXOC7 (BioGRID) [PMID 33961781]; FAM114A2 (BioGRID) [PMID 33961781]; FANCD2 (BioGRID) [PMID 33961781]; FOCAD (BioGRID) [PMID 33961781]; FRMD5 (BioGRID) [PMID 33961781]; GEMIN4 (BioGRID) [PMID 33961781]; GEMIN8 (BioGRID) [PMID 33961781]; GIMAP5 (IntAct/BioGRID) [PMID 32296183]; GOSR1 (BioGRID) [PMID 33961781].
BTNL9 interacts with GOSR2 (BioGRID) [PMID 33961781]; GPR89A (BioGRID) [PMID 33961781]; GPR89B (BioGRID) [PMID 33961781]; GSDME (BioGRID) [PMID 33961781]; GTPBP3 (BioGRID) [PMID 33961781]; HBD (BioGRID) [PMID 33961781]; HEATR3 (BioGRID) [PMID 33961781]; HOOK2 (BioGRID) [PMID 33961781]; INIP (BioGRID) [PMID 33961781]; INTS1 (BioGRID) [PMID 33961781]; INTS2 (BioGRID) [PMID 33961781]; INTS3 (BioGRID) [PMID 33961781]; INTS4 (BioGRID) [PMID 33961781]; IPO11 (BioGRID) [PMID 33961781]; IPO7 (BioGRID) [PMID 33961781]; IPO8 (BioGRID) [PMID 33961781]; IPO9 (BioGRID) [PMID 33961781]; JAGN1 (IntAct/BioGRID) [PMID 32296183]; KIF14 (BioGRID) [PMID 33961781]; KNTC1 (BioGRID) [PMID 33961781]; KPNB1 (BioGRID) [PMID 33961781]; MAD2L2 (BioGRID) [PMID 33961781]; MAGT1 (BioGRID) [PMID 33961781]; MBOAT7 (BioGRID) [PMID 33961781]; METTL9 (BioGRID) [PMID 33961781].
BTNL9 interacts with MFSD5 (IntAct/BioGRID) [PMID 32296183]; MIGA1 (BioGRID) [PMID 33961781]; MIGA2 (BioGRID) [PMID 33961781]; MON2 (BioGRID) [PMID 33961781]; MPP7 (BioGRID) [PMID 33961781]; MPZL1 (BioGRID) [PMID 33961781]; MZT2B (BioGRID) [PMID 33961781]; NCAPD3 (BioGRID) [PMID 33961781]; NCAPG (BioGRID) [PMID 33961781]; NCDN (BioGRID) [PMID 33961781]; NINJ2 (IntAct/BioGRID) [PMID 32296183]; NOP9 (BioGRID) [PMID 33961781]; NUP160 (BioGRID) [PMID 33961781]; NUP85 (BioGRID) [PMID 33961781]; PBXIP1 (BioGRID) [PMID 33961781]; PDS5A (BioGRID) [PMID 33961781]; PEX19 (BioGRID) [PMID 33961781]; PKN3 (BioGRID) [PMID 33961781]; PLAA (BioGRID) [PMID 33961781]; PLCD3 (BioGRID) [PMID 33961781]; PLEKHH3 (BioGRID) [PMID 33961781]; PLPP6 (IntAct/BioGRID) [PMID 32296183]; POM121 (BioGRID) [PMID 33961781]; POM121C (BioGRID) [PMID 33961781]; PPFIA1 (BioGRID) [PMID 33961781].
BTNL9 interacts with PPFIA3 (BioGRID) [PMID 33961781]; PPFIBP1 (BioGRID) [PMID 33961781]; PRMT9 (BioGRID) [PMID 33961781]; RAB13 (BioGRID) [PMID 33961781]; RAB38 (BioGRID) [PMID 33961781]; RAB5IF (BioGRID) [PMID 33961781]; RMND1 (BioGRID) [PMID 33961781]; RPRM (IntAct/BioGRID) [PMID 32296183]; RRP1 (BioGRID) [PMID 33961781]; SAAL1 (BioGRID) [PMID 33961781]; SBF1 (BioGRID) [PMID 33961781]; SCAI (BioGRID) [PMID 33961781]; SETDB1 (BioGRID) [PMID 33961781]; SETX (BioGRID) [PMID 33961781]; SLC27A6 (BioGRID) [PMID 33961781]; SLC30A5 (BioGRID) [PMID 33961781]; SLC30A6 (BioGRID) [PMID 33961781]; SLC30A9 (BioGRID) [PMID 33961781]; SLC38A7 (IntAct/BioGRID) [PMID 32296183]; SLC39A10 (BioGRID) [PMID 33961781]; SLC39A11 (BioGRID) [PMID 33961781]; SLMAP (BioGRID) [PMID 33961781]; SLTM (BioGRID) [PMID 33961781]; SMIM3 (IntAct/BioGRID) [PMID 32296183]; SPAG9 (BioGRID) [PMID 33961781].
BTNL9 interacts with STAG1 (BioGRID) [PMID 33961781]; STAG2 (BioGRID) [PMID 33961781]; STX5 (BioGRID) [PMID 33961781]; SYS1 (IntAct/BioGRID) [PMID 32296183]; TAOK2 (BioGRID) [PMID 33961781]; TBC1D15 (BioGRID) [PMID 33961781]; TBC1D8 (BioGRID) [PMID 33961781]; TBC1D9 (BioGRID) [PMID 33961781]; TBC1D9B (BioGRID) [PMID 33961781]; TBRG4 (BioGRID) [PMID 33961781]; TFIP11 (BioGRID) [PMID 33961781]; THADA (BioGRID) [PMID 33961781]; TNF (IntAct/BioGRID) [PMID 32296183]; TNFSF9 (BioGRID) [PMID 33961781]; TNPO1 (BioGRID) [PMID 33961781]; TNPO2 (BioGRID) [PMID 33961781]; TNPO3 (BioGRID) [PMID 33961781]; ULBP3 (BioGRID) [PMID 33961781]; UPK2 (IntAct/BioGRID) [PMID 32296183]; USP34 (BioGRID) [PMID 33961781]; VAPA (BioGRID) [PMID 33961781]; VPS8 (BioGRID) [PMID 33961781]; WAPL (BioGRID) [PMID 33961781]; WDR44 (BioGRID) [PMID 33961781]; XPO4 (BioGRID) [PMID 33961781].
BTNL9 interacts with XPO6 (BioGRID) [PMID 33961781]; XPO7 (BioGRID) [PMID 33961781]; ZNF696 (BioGRID) [PMID 33961781]; ZWILCH (BioGRID) [PMID 33961781].